ribosylnicotinamide kinase activity
Escherichia coli K-12, Gene Ontology annotations

Catalysis of the reaction: beta-nicotinamide D-riboside + ATP = beta-nicotinamide D-ribonucleotide + ADP + H+.

Identifier: GO:0050262
Synonyms: nicotinamide riboside kinase activity
Parent terms: is a kinase activity; is a phosphotransferase activity, alcohol group as acceptor
Aspect: molecular function
Evidence codes: IEA electronic annotation

Genes annotated directly (1):
- nadR (DNA-binding transcriptional repressor/NMN adenylyltransferase NadR): enables, IEA
